Organism: Homo sapiens
Source: Harmonizome dataset Pathway Commons Protein-Protein Interactions
Set type: interacting protein
Association: protein-protein associations from low-throughput or high-throughput protein-protein interaction data
Measurement: association by data aggregation

Genes (1):
- UBC (ubiquitin C)

Set: CKAP2L
cytoskeleton associated protein 2-like. The protein encoded by this gene is thought to be a mitotic spindle protein important to neural stem or progenitor cells. Mutations in this gene have been associated with spindle organization defects, including mitotic spindle defects, lagging chromosomes, and chromatin bridges. There is evidence that mutations in this gene are associated with Filippi syndrome, characterized by growth defects, microcephaly, intellectual disability, facial feature defects, and syndactyly. There is a pseudogene of this gene on chromosome 20. Alternative splicing results in multiple transcript variants. [provided by RefSeq, Jan 2015] (NCBI Entrez Gene Database, 150468)
Link: http://www.ncbi.nlm.nih.gov/gene/150468
